# apical cortex

Organism: Bos taurus
Source: Gene Ontology annotations
Aspect: cellular component
Evidence codes: IEA electronic annotation

The region that lies just beneath the plasma membrane on the apical edge of a cell.

Genes annotated directly (1):
- SAPCD2 (suppressor APC domain containing 2): located in, IEA

Further genes annotated to more specific terms (1):
INSC

Identifier: GO:0045179
Parent terms: is a cell cortex region
Child terms with annotated genes: raps-insc complex (1)
